Compounds and their targets, Probes & Drugs
Organism: Homo sapiens

LUPEOL: PTPN1 (biochemical pActivity 5.71)
LXQ46: PTPN1 (biochemical pActivity 5.75); PTPN2 (biochemical pActivity 5.42)
PD005587: PTPN1 (biochemical pActivity 5.76)
KANZONOL C: PTPN1 (biochemical pActivity 5.82)
BETULINIC ACID: PTPN1 (biochemical pActivity 5.84); PYGM (biochemical pActivity 4.37); REP (biochemical pActivity 5.04)
Gondoic acid: PTPN1 (biochemical pActivity 5.85)
PD005516: PTPN1 (biochemical pActivity 5.87)
PD181537: PTPN1 (biochemical pActivity 5.92)
PD060316: PTPN1 (biochemical pActivity 5.96)
PD007607: PTPN1 (biochemical pActivity 5.96); PTPRB (biochemical pActivity 4.68); PTPN2 (biochemical pActivity 6.22)
PD181629: PTPN1 (biochemical pActivity 6.13)
MY33-3: PTPN1 (biochemical pActivity 6.16); PTPRZ1 (biochemical pActivity 7.0)
PD005379: PTPN1 (biochemical pActivity 6.33)
PD005468: PTPN1 (biochemical pActivity 6.52)
KY-226: PTPN1 (biochemical pActivity 6.57)
PD059227: PTPN1 (biochemical pActivity 6.63)
PD005371: PTPN1 (biochemical pActivity 6.64)
PD129845: PTPN1 (biochemical pActivity 6.66)
PD006364: PTPN1 (biochemical pActivity 6.68)
PD128967: PTPN1 (biochemical pActivity 6.98)
DPM-1001: PTPN1 (biochemical pActivity 7.0)
Isochroman mono-carboxylic acid: PTPN1 (biochemical pActivity 7.29); PTPN2 (biochemical pActivity 5.74); PTPRF (biochemical pActivity 5.71)
OXALYLAMINOBENZOIC ACID: PTPN1 (biochemical pActivity 7.58); PTPN2 (biochemical pActivity 7.03); PTPRF (biochemical pActivity 6.39)
PTPN2/1-IN-3: PTPN1 (biochemical pActivity 8.51); PTPN2 (biochemical pActivity 8.04)
PVD-06: PTPN1 (cellular pActivity 4.88); VHL (cellular pActivity 4.88); PTPN2 (cellular pActivity 6.66)
LYP-IN-3: PTPN1 (cellular pActivity 4.97); PTPN12 (cellular pActivity 4.93); PTPN22 (cellular pActivity 5.81)
PD216494: PTPN1 (cellular pActivity 6.12); VHL (cellular pActivity 6.12); PTPN2 (cellular pActivity 7.11)
PD215827: PTPN1 (cellular pActivity 7.46); PTPN2 (cellular pActivity 7.53)
PD215849: PTPN1 (cellular pActivity 7.67); PTPN2 (cellular pActivity 7.29)
PD215847: PTPN1 (cellular pActivity 7.94); PTPN2 (cellular pActivity 7.78)
PD215839: PTPN1 (cellular pActivity 7.95); PTPN2 (cellular pActivity 7.81)
PD215837: PTPN1 (cellular pActivity 8.05); PTPN2 (cellular pActivity 7.65)
PD215843: PTPN1 (cellular pActivity 8.54); PTPN2 (cellular pActivity 8.42)
PTP Inhibitor III: PTPN1 (covalent)
PD140496: PTPN1 (covalent)
PD140500: PTPN1 (covalent)
PD140503: PTPN1 (covalent)
PD140505: PTPN1 (covalent)
PD140506: PTPN1 (covalent)
PD140509: PTPN1 (covalent)
